GOBP_NEGATIVE_REGULATION_OF_CATABOLIC_PROCESS
Mus musculus, MSigDB 2026.2.Mm, GO biological process

negative regulation of catabolic process

Exact source: GO:0009895

Members (414):
A1cf, Acacb, Actn3, Adarb2, Adgrb1, Adora1, Adra1a, Adra1b, Adra2a, Agap2, Ago2, Akt1, Alad, Alk, Ang, Ang2, Ang4, Ang5, Angel2, Anks1, Anxa2, Apoa2, Apobec1, Apoc1, Apoc3,
Aqp11, Arid5a, Atp2b4, Atraid, Axin2, Azin1, Azin2, Bag5, Bag6, Bcl2, Becn1, Bmf, Boll, Bscl2, Btrc, Caml, Cbfa2t3, Cbx4, Ccar2, Cdk5rap3, Cdkn2a, Cfap161, Cidea, Cidec, Cirbp,
Clec16a, Cnr1, Cptp, Crtc3, Cryz, Csde1, Csnk1a1, Csnk2a2, Csnk2b, Cst3, Ctsa, Cul1, Cyp51, Dab2ip, Dap, Dapl1, Dazl, Ddit4, Ddrgk1, Dedd, Deptor, Dffa, Dffb, Dhx34, Dhx36,
Dhx9, Dicer1, Dkc1, Dmwd, Dnd1, Dysf, E2f1, Egfr, Ehmt2, Eif3h, Eif4enif1, Eif4g1, Eif4g2, Elavl1, Elavl4, Endou, Ep300, Erfe, Etfbkmt, F8a, Fam76b, Fbll1, Fbp1, Fbxl4, Fbxo32,
Fbxo38, Fbxo43, Fbxw7, Fbxw8, Fez1, Fez2, Fhit, Flcn, Flna, Fmc1, Fmn2, Foxk1, Foxk2, Furin, Fus, Fxr1, Fyn, Gabarapl2, Gata4, Gdnf, Gimap3, Gimap5, Gipc1, Git1, Golga2,
Gpld1, Grin2a, Grin2c, Gsk3b, Hcar1, Hcar2, Hdac4, Hdac6, Herc1, Hfe, Hipk2, Hmgcr, Hmox1, Hnrnpa0, Hnrnpab, Hnrnpd, Hnrnpu, Hsp90ab1, Htra2, Ier3, Igf2bp1, Igf2bp2, Igf2bp3, Ikbke, Il10,
Il10ra, Il1b, Il3, Ins1, Ins2, Irak3, Jak2, Kat2a, Kat2b, Kdm4a, Klhl22, Klhl40, L1td1, Lamp3, Lamtor1, Laptm4b, Larp1, Larp4b, Lep, Lepr, Lrig2, Lrpprc, Lrrk2, Lypla1, Lzts1,
Mad2l1, Mad2l2, Map1a, Mapk3, Mapkapk2, Marchf7, Mcl1, Mdm4, Meioc, Mettl1, Mettl14, Mettl16, Mettl3, Mettl4, Mfsd2a, Mgat3, Mir1a-1, Mir1a-2, Mir466l, Mlst8, Mt3, Mtch2, Mtm1, Mtmr2, Mtmr9,
Mtor, Mycbp2, Myd88, Myog, N4bp1, Naf1, Nampt, Nbas, Ncor1, Nell1, Nicol1, Nmnat1, Noct, Nop53, Nos2, Npc1, Nqo1, Nrbp2, Nrde2, Nrg1, Nsun2, Nupr1, Oaz1, Ogt, Ophn1,
Pabpc1, Pabpn1l, Paip1, Pak4, Park7, Parn, Pbk, Pcsk5, Pdcl3, Pde3b, Pfkfb1, Phax, Phb1, Phf20l1, Phf23, Pik3cg, Pin1, Pin1rt1, Pink1, Pkp1, Pkp3, Plin1, Plin5, Plxnb2, Pml,
Poldip2, Ppara, Ppargc1a, Ppp1ca, Ppp1r3b, Ppp2ca, Pptc7, Prkaa1, Prkaca, Prkcg, Prmt6, Prrc2a, Prrc2b, Psen1, Psen2, Psme3ip1, Psmf1, Ptk2, Ptpn22, Ptpn3, Qki, Qrich2, Qsox1, Rasip1, Rbm10,
Rbm24, Rbm38, Rbm46, Rbm47, Rbx1, Rela, Rgn, Rgp1, Rheb, Ric1, Rilp, Rnf41, Rnf5, Rnh1, Rpl11, Rpl23, Rpl5, Rps6kb1, Rps7, Rptor, Rraga, Rragb, Rragc, Rragd, Rubcn,
Rybp, Scfd1, Sco1, Sec22b, Secisbp2, Senp1, Serpine2, Sf3b3, Sgms1os1, Sgta, Shh, Sirt2, Sirt6, Slc11a1, Slc25a12, Slc4a1, Slc7a5, Slfn2, Slirp, Smad3, Smad4, Smarcc1, Smcr8, Snca, Snrnp70,
Snx12, Snx3, Sorl1, Srsf1, Stat3, Stk33, Stk38l, Styx, Sufu, Svip, Syk, Syncrip, Taf15, Taf9, Tardbp, Tbc1d14, Tent2, Tent4a, Tent4b, Tent5a, Tent5b, Tent5c, Tent5d, Thrap3, Tigar,
Timp1, Timp2, Timp3, Timp4, Tirap, Tlk2, Tmem132a, Tmem39a, Tnf, Tnfaip3, Tob1, Tpt1, Traf2, Traf3ip2, Traf5, Trdmt1, Trem2, Trim25, Trim27, Trim39, Trim40, Trim63, Trp53, Tsc1, Tsc2,
Tspo, Ttc36, Ubqln4, Ubxn1, Ubxn2a, Uchl5, Ufsp2, Upf3a, Usp14, Usp19, Usp25, Usp26, Usp30, Usp36, Usp38, Usp5, Usp7, Usp8, Usp9x, Vegfa, Vhl, Vip, Vps13c, Vps35, Wac,
Washc1, Wdr20rt, Wdr4, Wdr6, Wnk1, Wnt1, Ybx1, Ybx2, Zar1, Zc3h14, Zcchc17, Zdhhc7, Zfp36, Zkscan3
